Hh ligand biogenesis disease
Homo sapiens, Harmonizome dataset Reactome Pathways 2014

Set type: pathway

Genes (58):
- PSME3 (proteasome activator subunit 3)
- PSMC1 (proteasome 26S subunit, ATPase 1)
- PSMA3 (proteasome 20S subunit alpha 3)
- SEL1L (SEL1L adaptor subunit of SYVN1 ubiquitin ligase)
- PSMD1 (proteasome 26S subunit, non-ATPase 1)
- PSMD12 (proteasome 26S subunit, non-ATPase 12)
- PSMD7 (proteasome 26S subunit, non-ATPase 7)
- PSMD14 (proteasome 26S subunit, non-ATPase 14)
- UBA52 (ubiquitin A-52 residue ribosomal protein fusion product 1)
- ERLEC1 (endoplasmic reticulum lectin 1)
- PSMB7 (proteasome 20S subunit beta 7)
- PSMC6 (proteasome 26S subunit, ATPase 6)
- PSME1 (proteasome activator subunit 1)
- HHAT (hedgehog acyltransferase)
- IHH (Indian hedgehog signaling molecule)
- RPS27A (ribosomal protein S27a)
- PSMD9 (proteasome 26S subunit, non-ATPase 9)
- PSMB8 (proteasome 20S subunit beta 8)
- PSMB6 (proteasome 20S subunit beta 6)
- PSMA7 (proteasome 20S subunit alpha 7)
- PSMF1 (proteasome inhibitor subunit 1)
- PSMB4 (proteasome 20S subunit beta 4)
- PSMD4 (proteasome 26S subunit ubiquitin receptor, non-ATPase 4)
- PSMD2 (proteasome 26S subunit ubiquitin receptor, non-ATPase 2)
- PSMB11 (proteasome subunit beta 11)
- PSMA8 (proteasome 20S subunit alpha 8)
- PSMA1 (proteasome 20S subunit alpha 1)
- PSMD11 (proteasome 26S subunit, non-ATPase 11)
- PSMD13 (proteasome 26S subunit, non-ATPase 13)
- PSMB10 (proteasome 20S subunit beta 10)
- VCP (valosin containing protein)
- PSMC4 (proteasome 26S subunit, ATPase 4)
- UBC (ubiquitin C)
- PSMD5 (proteasome 26S subunit, non-ATPase 5)
- PSMA4 (proteasome 20S subunit alpha 4)
- PSMA2 (proteasome 20S subunit alpha 2)
- PSMB2 (proteasome 20S subunit beta 2)
- DERL2 (derlin 2)
- SHH (sonic hedgehog signaling molecule)
- PSMD8 (proteasome 26S subunit, non-ATPase 8)
- PSMB5 (proteasome 20S subunit beta 5)
- PSMC3 (proteasome 26S subunit, ATPase 3)
- DHH (desert hedgehog signaling molecule)
- OS9 (OS9 endoplasmic reticulum lectin)
- PSMC5 (proteasome 26S subunit, ATPase 5)
- PSMB3 (proteasome 20S subunit beta 3)
- PSMB9 (proteasome 20S subunit beta 9)
- PSMD3 (proteasome 26S subunit, non-ATPase 3)
- PSME4 (proteasome activator subunit 4)
- PSMD10 (proteasome 26S subunit, non-ATPase 10)
- PSMB1 (proteasome 20S subunit beta 1)
- PSMA5 (proteasome 20S subunit alpha 5)
- UBB (ubiquitin B)
- SYVN1 (synoviolin 1)
- PSME2 (proteasome activator subunit 2)
- PSMA6 (proteasome 20S subunit alpha 6)
- PSMD6 (proteasome 26S subunit, non-ATPase 6)
- PSMC2 (proteasome 26S subunit, ATPase 2)
